Phenotype: decreased oligodendrocyte number
Species: Mus musculus
Database: Mouse Genome Informatics, Mammalian Phenotype annotations of single-gene genotypes
Description: reduced number of cells of the central nervous system that form the insulating myelin sheath of axons in the CNS
Identifier: MP:0009808
Synonyms: decreased oligodendroglia number; decreased oligodendroglial cell number; decreased oligoglia number; decreased oligoglial cell number; reduced oligodendrocyte number; reduced oligodendroglia number
Parent terms: is a abnormal oligodendrocyte morphology
Child terms with annotated genes: absent oligodendrocytes (2)

Genes whose perturbation gives this phenotype (20):
- Akr1c14 (aldo-keto reductase family 1, member C14): Akr1c14<tm1.1Penn>/Akr1c14<tm1.1Penn> PMID:34400844
- Eif2b5 (eukaryotic translation initiation factor 2B, subunit 5 epsilon): Eif2b5<tm1.1Vdk>/Eif2b5<tm1.1Vdk> PMID:26974157
- Galc (galactosylceramidase): Galc<twi>/Galc<twi> PMID:21389217; Galc<twi>/Galc<twi> PMID:10374755
- Hivep2 (human immunodeficiency virus type I enhancer binding protein 2): Hivep2<tm1Sis>/Hivep2<tm1Sis> PMID:23389689
- Htt (huntingtin): Htt<tm2Detl>/Htt<+> PMID:25609071
- Klk6 (kallikrein related-peptidase 6): Klk6<tm1Arte>/Klk6<tm1Arte> PMID:23376368
- Mmp12 (matrix metallopeptidase 12): Mmp12<tm1Sds>/Mmp12<tm1Sds> PMID:16495447
- Mmp9 (matrix metallopeptidase 9): Mmp9<tm1Tvu>/Mmp9<tm1Tvu> PMID:16495447
- Nos2 (nitric oxide synthase 2, inducible): Nos2<tm1Lau>/Nos2<tm1Lau> PMID:11751989
- Nr1h2 (nuclear receptor subfamily 1, group H, member 2): Nr1h2<tm1.1Gstr>/Nr1h2<tm1.1Gstr> PMID:31371497
- Olig1 (oligodendrocyte transcription factor 1): Olig1<tm1(cre)Rth>/Olig1<tm1(cre)Rth> PMID:24507192
- Plp1 (proteolipid protein (myelin) 1): Plp1<jp>/Y PMID:1206429; Plp1<jp-4J>/Y PMID:9215879
- Prkab1 (protein kinase, AMP-activated, beta 1 non-catalytic subunit): Prkab1<Gt(RRR454)Byg>/Prkab1<Gt(RRR454)Byg> PMID:19217427
- Ptprc (protein tyrosine phosphatase receptor type C): Ptprc<tm1Mak>/Ptprc<tm1Mak> PMID:15823427
- Sox10 (SRY (sex determining region Y)-box 10): Sox10<tm3(Sox8)Weg>/Sox10<tm3(Sox8)Weg> PMID:16790476; Sox10<tm5Weg>/Sox10<tm5Weg> PMID:17699610
- Susd4 (sushi domain containing 4): Susd4<tm1Lex>/Susd4<tm1Lex> PMID:32179479
- Tert (telomerase reverse transcriptase): Tert<tm2.1Rdp>/Tert<tm2.1Rdp> PMID:21113150
- Tubb4a (tubulin, beta 4A class IVA): Tubb4a<em1Avan>/Tubb4a<em1Avan> PMID:32463361
- Wwox (WW domain-containing oxidoreductase): Wwox<em1Mald>/Wwox<em1Mald> PMID:36828035
- Zfp24 (zinc finger protein 24): Zfp24<hmcns>/Zfp24<hmcns> PMID:20080941; Zfp24<tm1.2Pop>/Zfp24<tm1.2Pop> PMID:20080941

Further genes annotated to more specific terms (2):
Nkx2-2, Nrg1
